Factor: ZMYND8 (zinc finger MYND-type containing 8) (part 2 of 2)
Species: Homo sapiens
Database: GTRD 20.06
Method: at least one ChIP-seq meta-cluster of the factor in the promoter, -1000 to +100 bp from the transcription start site

Bound genes, continued:
HSP90AB1, RNU6-316P, ARF4, ENSG00000244513, ARRDC1, ENSG00000238279, TMC6, ENSG00000273432, NDUFC2-KCTD14, MIR3188, MAP2K3, RFESD, JUND, MIR6790, RP1L1, C8orf44, AL353708.3, RXFP4, NFKB2, ENSG00000279613, COTL1, ADGRE5, RRAS, ENSG00000269107, ENSG00000229647,
DDX31, MED4, MASTL, TRIM27, DYNLT2, DIAPH1, NSUN6, LOC124900637, UNK, FBLN1, WSB1, RNA5SP155, HSD52, SIPA1L3, ZFAND6, JPX, PLAC8, VNN3P, ZNF786, ATF7, BCL2L1, AC008406.3, LEPROTL1, LAPTM4A, TMC4,
FGGY, CCT6B, PDE7A, KDM5C, SUCLG2-DT, MNT, FHAD1, NOP53, ZBTB17, RFFL, HRH1, SORBS2, TATDN2, TMEM116, GLCE, ANKRD11, FRMD6, LSM5, CCND3, C16orf46, S100A16, AC097532.2, THBS4, TCP11L2, ASCC1,
ZBTB11, AC051619.8, HIVEP3, ENSG00000225511, FRG1-DT, NUDT22, CCZ1B, LIMK1, RREB1, CLEC2B, RCOR1, ELOB, MINPP1, DTX3L, ARHGAP23, TNS4, TRPC4AP, ZNF562, TACC1, KIFC3, PMEPA1, LMAN1L, KLC4, PDE4D-AS1, MAPK1IP1L,
AC005256.1, ATG7, PACSIN2, RBL1, KIF9, ALOXE3, ENSG00000188185, AL590787.1, EIF3A, AC114956.3, MED20, SMG8, EDEM2, DNAI1, AFAP1, LOC105373418, ENSG00000267598, EZR, COPG1, ALG10, TRBJ2-2P, HAUS8, ADK, AC087749.2, MAT2A,
CREM, RAD1, SSRP1, DAGLB, C19orf38, ADSS2, CLDN1, SPATA20, ENSG00000249673, H2BC12, BEND7, EMG1, SLC35B1, RAB31, THAP9, IPO4, MDC1, CTHRC1, OTULIN, DPY19L4, LRRC61, LGR5, CIAO3, NWD1, PDCL,
ZNF426, CCT5, TRIM44, ENSG00000259867, LINC01910, LAMTOR1, AC123595.1, SRP9, AL392172.1, RPL6, SNORD104, NCOA5, INTS5, DTWD2, COPA, CANX, CSTF2T, LY6K, LOC101927588, CORO1C, YME1L1, KCTD16, NEK6, GTF2A1, EXOSC8,
Y_RNA, ACADSB, MIR584, FBXO32, ALDOA, AFF4-DT, ABHD14B, MAP3K13, PAK4, SRSF10, ZCCHC4, MGLL, TM4SF19-AS1, HARS1, C1orf220, IQSEC1, ZNF333, HMGN4, ENSG00000225938, RAB32, ENSG00000270504, AC006058.3, GNG12, MIR4492, MRPL36,
NUP43, KMT5A, AKAP1, SLC47A1, OGFOD2, PTPRM, DUSP3, LMO7, ENSG00000277427, SEC13, MANCR, POLE3, OSMR, SDSL, ENTPD6, MMADHC, CUTC, ERCC6L2-AS1, BANP, NEDD8-MDP1, LINC01600, SSBP3, ENSG00000064489, KHSRP, BAHCC1,
ENSG00000235497, NNT, RING1, PRO1804, HSPB1, TTC17, NT5C, NDUFAF3, CATSPERG, CMBL, CROCCP2, NET1, ENSG00000234680, OSGIN1, KRT10-AS1, MTIF2, AL592166.1, ARID5B, NBPF15, DPYS, SURF1, ECE2, AC115102.1, SRGAP3, PDZD8,
TPD52L2, PSMC2, BCL3, CEPT1, AL137856.1, TOLLIP, AC027449.1, AC245140.2, EHD1, TOR1AIP1, ERCC6L2, AC004917.1, RPS27, CTR9, ASAH1, ZNF513, UCN2, DOCK9, NAA38, LOC100131496, NKAPD1, CDK13, AL359915.1, NAGK, PDSS1,
EIF3J-DT, PCGF1, ENSG00000228043, ENSG00000245281, AP000894.4, NRBF2, PRKG2, ENSG00000279450, MAF1, SNX25P1, ENSG00000267002, ADRM1, POLR2B, C19orf53, ATP13A4, FOXN3-AS1, AARS2, CDCA7L, LOC101928053, LAMTOR2, AKNAD1, ENSG00000255443, DNAJA2-DT, ABCD4, DRG2,
TSPAN1, CENPM, GEMIN5, PRDX5, HNRNPDL, ERP44, Z97198.1, ENSG00000273004, ENSG00000247324, CEP170, KIAA0825, MEF2D, ENSG00000283352, NR3C1, SNORD55, MED7, RPS5P5, FOXQ1, CLCF1, ZNF696, GORASP2, TOE1, TMOD3, ENSG00000183514, KANSL3,
PLEKHA7, DUSP23, AL158835.2, PDCD6IP, PSMC1, MIR3928, HAUS6, MAD1L1, CFAP73, MAPKAP1, EED, PRICKLE2-AS3, NMI, PPP5D1P, PHF12, AC015912.3, NCBP2, UBP1, CEACAM16-AS1, RNU7-27P, SOS1, AC100778.2, ENSG00000272172, ELL2, HOXA4,
OPA1, KCTD21-AS1, AC026191.1, ENSG00000269961, ANKRD37, SBNO1, ZNF200, PVT1, ENSG00000225760, ENSG00000280671, CEP135, ARHGEF2-AS2, RSBN1, ARHGAP31-AS1, NADK2, MTA2, FOCAD, VEZF1, AKT3, AC114271.1, POLM, PSMC6, CWF19L1, METTL15, AC026803.1,
TMEM14A, IMPA2, DBP, YTHDC1, TMSB4X, PDE8A, HMGB1, PEDS1-UBE2V1, M6PR, SMC2, ZNF69, PPP1R9A, SLCO4A1, HYI, SH3TC2-DT, AP2A2, TRIM33, AGFG1, ENSG00000223485, BLOC1S6, RPS28, DSTN, CPOX, RARB, DAZAP2,
GNG12-AS1, TEX14, MPLKIP, ZNF398, MAP3K1, ERBB4, ABL2, AXL, GTPBP4, CGAS, NRP2, RNU11, SH3RF3, SFR1, CTSD, RNASEH2A, KCTD5, PSD3-AS1, RBPJ, STAG2, FLII, PFN1, AC099541.1, TMED1, NUP54,
TAP2, SPIN1, KMT2E, NFKBIA, GADD45B, PAFAH1B2, FAM217B, LTA4H, TNFSF9, MLH1, MED23, DEF6, RRAS2, GFM1, SKIDA1, MRPS34, H2AC20, C2CD2L, LAMB3, ALOX5AP, ENSG00000277129, GMPR2, MIR30A, NOA1, TMEM18,
RBBP5, RPN2, SNORA21, AL589642.2, STX10, DDX55, IER5L, RAB5IF, REEP3, PIAS1, DAB1, RAET1E, LARP1, OGA, ATP6V1G2, ENSG00000254979, DNAJB11, LTO1, PRMT5-DT, VPS36, MRPS18C, RN7SKP114, RAP1A, ALDH16A1, TRIO,
OGT, RNU2-2, PDF, SLC7A6, ADAMTS1, CYTOR, ZNF821, LOC124904137, SYT7, PPP1R11, ENSG00000245552, ENSG00000270024, RNU6-951P, MSH5, KRT7, RALGAPB, RN7SL2, CCDC9B, PCIF1, RAD18, MPG, SIRT6, RN7SKP192, OSBPL10, GNAI2,
MIEF2, AC026401.2, RPL37, MSANTD3, SNHG7, ENSG00000260213, NUP62, NABP2, LINC01444, ZBTB25, EXOSC3, CUL5, HEMK2, C18orf32, ENSG00000259080, PLEC, PTRHD1, FAM227B, RBM12B-DT, VEZT, KDM5B, ZNF226, KCNN2, HOXC4, KAZALD1,
KLRK1, AL353803.4, PHPT1, MISP3, YY1AP1, FOXD3, TIMM8B, ABHD14A, GABPB2, MED10, UBE3C, ST7L, ENSG00000227775, TBC1D14, ZC3HAV1, DDIT4-AS1, SLC75A1, RN7SL521P, POLE4, TDRD3, BRPF1, UBQLN1-AS1, ENSG00000248821, KLF6, ANTXR2,
MIDEAS, ZBED11, SKAP2, FAM13A, SPATA12, FAM187A, CSNK2B, TRBJ2-1, RNU6-7, LOC124900414, AC017083.1, POLR2C, MCM7, HNRNPLL, BLOC1S5, ZNF627, EDRF1, ETV4, GET3, SNORD42B, HTRA2, CNOT4, IGF2BP2, OGFRL1, RPS15A,
BTBD19, ENSG00000234076, ITSN2, ENSG00000163156, CSNK1D, DAP3, DOCK7, ENSG00000198106, BMS1P4, ABHD12, LINC00471, AC007881.3, TNFRSF10A-DT, ZMIZ1, PDZPH1P, TRIB2, LOC100288637, SPARC, ENSG00000205464, ENSG00000252139, TMEM147-AS1, FOSL2, RNU4-2, ATP5F1A, ALKBH3-AS1,
NCOR1, C1GALT1C1L, KMT5B, DYNLT4, TXN, TMEM105, COA1, MSL2, SLC25A35, GATAD2A, PPP1R3D, PPFIA3, ENSG00000228288, SEC24C, KDM3A, ZBTB1, KAT2B, DNAJC9-AS1, GMNN, PPP1R12A, DTWD1, ZFP69B, N4BP1, TNS3, ZNF175,
TJAP1, C11orf68, AAR2, EPCIP-AS1, ODAD1, ASF1B, CDC123, NALCN, EML2, CNIH1, PTP4A2, DNAJB4, MRPS33, PSMA6, MIR5188, NXN, NUTF2, FLOT1, SRSF9, ENSG00000180071, CAP1, ENSG00000267582, DLD, ANAPC7, RALGAPA1,
POU2F2, ZNF611, MIR6781, GCNT1, HACD3, NKIRAS1, PSMB9, UGT2B7, FBXL13, PCAT7, KANSL1, ZNF563, SMIM2-AS1, ENSG00000279029, SRRM2-AS1, G6PC3, F13A1, MIR23A, AIM2, HOTAIR, C1QTNF6, NUBPL, RNU6-728P, SNAPC2, LTBP1,
SOX9-AS1, CNN3, ENSG00000227014, ENSG00000203804, ANO10, TMT1A, COIL, ENSG00000274430, TNXB, BRSK2, PPID, CPSF1, PTX3, ENSG00000243024, NR2F1-AS1, FAM91A1, FLNC, NDUFA7, C2orf42, STX18, ZNF414, PCSK7, HECTD2, TRBJ2-2, AC243571.2,
ATP6V0CP3, TRA2B, LRRC8A, USE1, PPAN-P2RY11, FLNB, KHDC4, AC005972.1, RNU7-195P, PHF19, HIBCH, NDST1, IREB2, TTC28, ACOT7, H3C10, CHST15, ENSG00000280139, CRIM1-DT, RN7SL444P, SETD9, TMEM267, RPS19, JRK, NORAD,
SNX30, ABCC10, NDUFA12, PHF3, SYF2, ENSG00000255966, S100A5, SELENOOLP, H4C3, PRKCH, YIPF5, AC010654.1, UBB, LOC124903931, SSH1, CLTA, YKT6, DNAH11, PSMD6, AP3M2, ARF6, UBA52, ENSG00000237352, MBNL1, SYNPO,
ADAT1, IFIT2, ENSG00000267530, INHBE, DCAF13, ENSG00000243243, DCTPP1, AC100793.2, SIPA1L1, ZNF232, AC103724.3, SAFB2, TNRC18, CDH13-AS2, ZNF501, MYH9, TMEM156, MIR100HG, AC098934.4, AL021408.1, LRRC40, BIRC2, WDR20, THAP9-AS1, NAP1L1,
SLC4A1AP, CARD8, ENSG00000250299, TTC19, RRN3P1, DLGAP1-AS6, BRCA1, PPIF, CD151, TBCC, ZSCAN16-AS1, CD22, LOC124900339, GPRC5A, ENSG00000248996, F2RL3, SPNS1, SEPTIN7-DT, TOP3A, TOR1A, IFIT1, AC026316.2, SUPT7L, KLHL21, SLC16A5,
LINC01409, IFITM3, ENSG00000254678, LONP2, WDR11-DT, KIAA0319L, FAM120A, SECISBP2, ALKBH2, ENSG00000232788, SH3TC2, EPHA4, PRRT3-AS1, AC134682.1, DEPP1, RIOK1, SIRT4, CDIP1, TOR2A, WASL-DT, ENSG00000276784, CEP250, CLUH, SERPINB6, PLEKHG2,
ANO6, PCID2, POLR2J3-UPK3BL2, ZFAND2A-DT, LINC02863, NIPSNAP3A, E2F7, PCBP1, EXOSC4, SPOP, ZBTB6, FAT1, RAD9B, SDR39U1, RHOBTB2, ZNF860, SPHK2, RPL31P25, IKZF5, PSCA, PTGS2, INSIG2, WTAP, TXNDC17, UNC13D,
ENSG00000224897, SH3D19, RNVU1-3, VPS29, KIAA0753, LINC00881, TSPAN8, H1-4, AC010319.3, MRPL38, NOXA1, FKRP, TMEM63A, AC004691.1, CRLF3, WRAP53, SOAT1, ACY1, NDUFS2, SNHG16, LRP2BP, PSMA5, PTPN21, GPNMB, DCLRE1B,
ZNF528, KLRG1, SHCBP1, RNU2-17P, LINC02410, NT5DC3, LRIG3, ENSG00000223734, GTF2IP12, C19orf47, LAMB1, RHOT1, ENSG00000235944, DENND10, TBC1D12, PARP10, ENSG00000229694, HNRNPA1, ENSG00000228327, AC091965.1, ENSG00000265799, SAP18, LYL1, ENSG00000274293, TMEM123,
SUSD1, CFAP52, PTPA, CEP95, CFDP1, ENSG00000271192, MARS1, UTP23, MYO9B, AC137579.2, API5, AC008676.1, PROX1-AS1, TMEM127, ARHGAP26, SMIM13, SYNJ2, C8orf33, CHD8, UBE2E3, ENSG00000272617, SCO1, LINC02098, NBEAL2, RPS4X,
TRMT112, PTK2, ENSG00000248275, CCDC88C, STX8, SETDB1, SUPT5H, AC008440.3, LINC01451, CNOT8, ZNF503, RAP1GAP2-AS1, IRF2BP1, DPH5-DT, PRTFDC1, BRF2, NEUROG2-AS1, SPC25, MSH5-SAPCD1, AL512598.1, SNHG17, ABCC3, AL138831.2, LOC112268136, TCEA2,
SLC39A9, GTF2I, BEND6, USP42, EEFSEC, UBQLN4, CBLN3, AC008083.3, ACOX1, RPS6KB2, ENSG00000260669, GSK3A, DYSF, AL356310.1, EIF3D, EPHA2, FBXO48, UBE2B, RPL8, ZFAND4, EPOR, KDM2B, ZNF202, PLIN2, FGF21,
ENSG00000255254, ENSG00000267179, NME6, CDKAL1, ENSG00000263934, KLHL20, DNAJB12, ZNF286A, LOC101928994, BTN3A2, SSBP2, BTF3L4, MTCH2, SLC37A2, MVB12A, SLC35E1, POM121C, TM9SF4, TFAP2A, NBR1, DUSP4, ENSG00000261423, MTCO3P12, PLCB2, ASPSCR1,
BACC1, P3H2-AS1, CFH, AURKA, ENSG00000238290, LINC01204, CCNC, ENSG00000279362, ZNF524, ENSG00000258777, AL844908.2, BEND3, ANKRD28, PARP16, AC135178.4, C1RL, VPS45, NARF-AS2, FEN1, RAPGEF3, KLF2-DT, ETFDH, ENSG00000272277, COQ5, RNU5B-1,
AL645941.1, PTMA, WARS2, THUMPD3, ABHD8, MITF, GUCY1B2, AMBRA1, MAP4K3, IBTK, DTNA-AS1, AL161937.1, AF064860.1, SH3PXD2A-AS1, ENSG00000243280, TIRAP-AS1, CCN2, LBR, PTPMT1, ENSG00000206828, ENSG00000227706, TMEM203, ATP13A1, ZMYND11, AC008686.1,
AC015802.4, ENOPH1, PTBP2, KRT80, STOML1, TMEM248, UBE2D3, AHNAK2, BCL6, AQR, TEX264, TRD-AS1, KRTAP2-4, BCL2, RBM25, KDSR, FUBP3, ZNF586, TCF3, CCAR2, AP1M2, TM4SF19, PRKAB2, APH1A, CYTH1,
SGMS2, ARHGEF28, MC1R, SAMD4A, AC092168.2, ENSG00000124224, CENPO, DDA1, ENSG00000249740, LMNA, RPL10A, SMAD3, OSER1-DT, RSAD1, PSD3, TFE3, PFN2, GRIK1-AS3, CA12, AC133550.3, MRPL3, TRDMT1, SP2, PRPF8, EPC1-AS1,
POLA2, ARHGEF37, ZBTB4, ATF6, ZCCHC9, ACIN1, ENSG00000280607, KRTCAP2, ANTXR1, NOP56, NARF, COPS2, EIF5A2, MRPL48, SHF, NACA4P, RXRA, AL359182.1, TGM2, ATXN2L, ACSL3, TTC39A, ILF3-DT, POLI, NDUFS3,
LGALS8, PNRC1, TBC1D2, AC005972.3, VMA12, FAM221A, TFF1, ITGB2, PHLDA2, ENSG00000255207, PDCD7, AC015726.2, RGS10, ENSG00000261635, FLG-AS1, ATP6V0A1, INTS14, ALPK1, VIM, RPL23, COPS4, S100A14, BKGD, NAE1, SBDSP1,
FARSA, AC093152.1, IL1RAP, AL031665.2, ENSG00000253445, ENSG00000226580, ARIH1, ENSG00000223635, WDR55, NOL7, ENSG00000273654, ENSG00000280265, TRAPPC9, ZMYM6, CCDC88A, ENSG00000267110, ENSG00000280326, CNIH3, USP43, EIF3M, RPL23AP66, FDPS, CLTB, IKBKB, ENSG00000236153,
GSK3B-DT, SOCS3, TRMT10C, ENSG00000236751, AC087190.2, UBXN1, TAF2, CLASP2, GALM, ENSG00000253618, ANP32E, NFE2L1-DT, EHHADH, ENSG00000259943, AP004609.3, AC091271.1, NTHL1, ENSG00000245750, NDUFB7, ENSG00000280734, MFN1, AJUBA, MYC, NR2C2, TRERF1,
ENSG00000220804, SET, ULK4, LINC02870, BTNL12P, NUFIP2, DBF4B, ERBIN, PSMD1, RPE, LIX1L-AS1, NFX1, NLE1, MIR4276, RNU6-952P, FRAT2, CCDC85C, LARP4, DLL1, CYB5D2, LAMP1, PSMF1, IGF1R, STAT3, ANAPC10,
CCDC117, AL669970.2, DCPS, VMP1, SHB, MLLT10, UBE2V1, ZBED8L, AGA, ENSG00000229862, RNF185, GRINA, COMMD1, RPL23A, SHC1, MGA, MRPL24, ZNF503-AS2, EMG1-1, SYTL2, CEP78, ENSG00000244619, DHX30, MTERF2, RNU6-263P,
COX6C, FBXO28, ARPC5L, FPR1, SYNM, AC124276.1, ENSG00000281311, WDR53, EGR3, SHARPIN, FUBP1, AC010201.1, ENSG00000263620, RANBP1, SYNJ2BP, TRAPPC13, YJU2B, RNF144B, RRAGC, AC007513.1, SUCLG2, TMBIM1, RPF1, MYL12B, ELF1,
RIGI, ENSG00000225513, ZFAND5, AL137071.1, MIR3190, AC005703.1, LOC124901405, RPPH1, TFPI, CTNNB1, FGD5-AS1, DDX5, EFTUD2, MTO1, MRPS16, MPP4, RPL19, MIR548AL, BRD2, HSBP1, SH3BGRL3, LINC00706, NCSTN, ZNF7, ZNF134,
DENND2B, GDF5, CLDN6, TRAJ61, TRAC, ENSG00000224459, H2AC4, ENSG00000258689, MIR638, VAMP2, PDLIM1, RAB30, MT-TL1, SERP1, MCOLN1, NSMAF, ENSG00000260430, SORBS3, LOC105370103, KANSL2, FBXL2, CYB5A, ENSG00000258999, CCDC171, CRADD,
DDX27, CSF2, CCN5, DPP7, FPGS, LBX2, ENSG00000268858, ZNF830, ENSG00000279140, GTF2A1-AS1, ARHGAP11B-DT, CREB3L1, ENSG00000272645, HEXIM1, ATP6V0D1, ENSG00000203546, TRIP11, DHPS, BAG3, RPL13A, AC010271.2, DPH1, RHBDF2, ENSG00000202360, ZNF438,
ABCA1, CCT4, FOXD3-AS1, LINC03015, TMEM94, GRN, CLN5, PROS1, GVQW3, ENSG00000227540, AC005785.1, THBS1, NUP160, PSME3, PTPRH, SUN1, DENND6A, ZFP64, CCT7, ZFP36L1, AC010761.5, ADAMTS6, DCAKD, CLTC, CCDC57,
NUDT4, FH, TMEM150C, OSBPL8, NECTIN2, PRKACA, AGGF1, CCDC86, SHLD3, LOX, MIR193A, BBIP1, RPL18A, ENSG00000267334, MIF, HMOX2, ASB7, DYNC2LI1, AL442128.2, SYT17, DBR1, CRIM1, FKBP8, GLUD1P2, S100A4,
AC091564.6, AC112721.2, DLG1, ENSG00000270761, POGZ, MIR5087, SVIL, AQP5, PSTK, VDAC3, AP001432.1, ENSG00000257800, CTTN, PRR11, RNVU1-21, MAPKBP1, TNFRSF10C, CCNJL, TZMP1, ENSG00000245904, ENSG00000279781, MIRLET7A2, LINS1, LOC124900275, ENSG00000258924,
MIR1915HG, MDH1, ZSWIM4, GATAD2B, PCNX4-DT, AL357314.1, TCEANC2, AIFM2, LOC124900430, DMAC2L, TSLIG3B, RPL26L1-AS1, AP003555.1, INPPL1, MIR7155, TNIP2, RMDN2, TAGLN2, TPK1, ENKUR, AL352984.1, LINC01126, HNMT, LUC7L3, ENSG00000280303,
TSR2, FAIM, SUGCT, ENSG00000242337, AIG1, RDH10, AC123595.2, ARFIP2, AL441943.1, SH3RF2, STXBP1, PDHB, PLSCR4, SNORD25, CFAP418, TNFRSF10D, NSD3, MIR3142HG, CPSF3, ANKRD13C, DALRD3, PATL1, ITFG1, LNX1, NHLRC1,
ARID4A, EMC6, ACP1, SLC25A51, LFNG, BTG1, C4orf46, COPB1, ACTR3, SYP, PTPRG, TARS3, UQCRBP2, KCNQ5, ATL3, ENSG00000258620, DBNDD1, ENSG00000272086, CFL1, BZW1, ABCC12, ENSG00000273154, PPAN, RPL37AP9, INTU,
INO80B, KLLN, NEAT1, ENSG00000249776, ANP32A, ENSG00000237854, ENSG00000250622, LRP12, TMEM147, TGILR, FNBP4, SPOPL, GRPEL2, DCP1A, AC067817.1, MOK, SLC25A26, ST3GAL5, COMMD4, SF3A2, KIAA1143, ENSG00000273189, ZNF629, FRS3, LMO4,
INSR, SPIRE1, ENSG00000259522, RN7SL672P, ENSG00000259467, NUCB1, IARS1, ENSG00000279086, AC233992.3, MNAT1, AC008622.2, ENSG00000258082, CHERP, THAP4, RASSF4, DDX39A, ZNF75A, PLEKHJ1, MPZL3, PLEKHM1, ENSG00000253125, CASP9, SCARNA17, TRAPPC12, CREB5,
ZC3H6, CMC1, RAB5A, ENSG00000203441, SNORD58B, UQCRQ, ZER1, FIZ1, TEX10, PICALM, LINC01537, MIR933, YAP1, MAGOHB, STAC, MIR6090, ERAL1, SCUBE2, ARHGAP21, SGO1, CYRIB, GPR137C, COL16A1, GDF15, ECT2,
MATR3, LAMA5, SPIDR, RAD23A, APTX, WDR83, NEMF, SF3B3, ABCE1, DZIP1L, WWC2, FDXACB1, AKR1B1, KCNN4, LOC101927557, LOC105369167, ZNF3, ZNF280D, ADAR, NAA35, AP001178.1, CSGALNACT2-DT, CHILL1, PDP2, INTS6,
SETD5, CCSER2, DGUOK, STK10, DRC4, HAPLN1, TMEM150A, FMO5, ITGB1, UMPS, ENSG00000228624, BABAM2, SPRING1, TRBV30, CRYZL2P-SEC16B, TXNRD2, HDAC9, PLK4, RPS9, DCLRE1C, SLC7A7, NMT1, NOL4L, CAMK2D, ENSG00000228144,
ZNF443, CISD2, ENSG00000280890, SURF2, ENSG00000239926, ENSG00000279865, LINC01347, DPAGT1, ENSG00000224727, THOC5, CDKN3, AHNAK, RPS4XP16, NTM-AS3, AREL1, TVP23B, BECN1, ENSG00000230438, NSA2, TARBP2, PLXNA4, NUP153, AC037486.1, COMMD10, CCR5AS,
GUSBP1, ENSG00000256206, DDX52, PKM, ARHGAP42, COA7, RDH11, NBPF1, GNPAT, ILF2, MON1B, SMIM12, OTULIN-DT, BX323046.1, EFHC1, H4C1, LTAP1, LINC02352, TGFBI, TSKU, MATN2, ENSG00000233547, POLR1H, ACP2, KIAA1586,
MILR1, CKMT2-AS1, DTD2, KDELR2, LEPR, ITPRIP, TARS1, UPF1, AC106028.2, MED27, CSRP1, SLC12A8, ZCCHC7, MIR4531, BCL10, CARD10, GNA15-DT, DDX10, MAPKAPK3, SLC6A11, PSMA3-AS1, LINC01730, RNVU1-28, HIPK1, NDUFB10,
HEXIM2-AS2, MIR3912, SEC23A, UGP2, PRKG2-AS1, RNU6-293P, DLC1, FAM219A, IMMP1L, CTSZ, ARFRP1, KLF2, LYSMD1, ENSG00000260774, AC242426.2, KIF11, HAPSTR1, TBPL1, EXTL3-AS1, OPHN1, LOC105377261, KRTAP2-3, SEPTIN7P1, AC005920.1, ZNRF3,
TMEM263, CLDN12, EMP1, NEK8, IRF2BPL, HNRNPH3, TLK2, SDHD, CCDC6, ZSWIM7, WDR77, RHOJ, CPSF4, POGLUT3, MAP3K8, POM121, MIR1289-1, INTS3, CENPT, FNDC3B, LOC124902769, AC009093.6, COLGALT1, ENSG00000256861, MAP1B,
AL163953.1, COG4, RBIS, ATXN7L3, CCDC192, MIR4757, RBMS1, C1D, ADCK5, SNHG1, SRXN1, FUT8, VCPIP1, C6orf52, MSANTD2-AS1, ENSG00000248461, PIGO, ENSG00000227790, AASDHPPT, MTMR14, ADGRE3, SBNO2, PIGL, ENSG00000249141, TSPAN4,
LINC02547, SREBF1, LINC00601, STT3A-AS1, FOSL1, TMEM102, ZCWPW2, ENSG00000227482, GRAMD2B, RNVU1-2, GSPT1, PFDN4, XYLB, AC026803.2, HOXC9, RNASET2, ENSG00000259164, LOC124904154, SEPTIN9, ENSG00000250061, PKP3, TSR3, BCAN-AS2, SMARCE1, ENSG00000271361,
MAML3, RAB10, AC010997.3, AC013565.3, SNHG20, PDPR2P, CALM1, EHF, SEC31A, RNU6ATAC32P, HNRNPA0, KCTD14, AUP1, NUP133, CLDN7, ENSG00000233509, TPM4, TXNDC9, ENSG00000272663, EFHB, AOX1, H4C12, ENSG00000245958, MALAT1, GAPDH,
ENSG00000254842, ROMO1, HSPA8, AMPD3, RICTOR, KIF16B, AC008703.1, ANGPTL6, ALG8, TTF2, SLC3A2, PPRC1, FBXL9P, ENSG00000271918, SNAP23, DENND6B, LHCGR, IER2, BBX, AL358933.1, RCE1, MATCAP2, MAST1, ENSG00000244541, ZBTB35,
R3HDM2, FCF1, NHERF2, ARPC2, CRYZ, ADNP, HEXA-AS1, AC048341.2, LMNB1, ZWINT, AGPAT5, IVNS1ABP, FER, ZC3H7B, SMARCA4, MCEE, MAP4K5, GSDMC, ZNF304, CCDC47, LINC00941, DAAM1, PDLIM4, KLHDC2, ASXL1,
BORCS8, GBA1LP, TFB1M, SLC33A2, FEZ2, LOC101928450, ZNF594, ENSG00000252284, ACVR1, JARID2-AS1, WDR70, AK5, LRRC9, PBX1, CENPF, CXCL8, ENSG00000272523, PARK7, LOC105369908, ENSG00000254552, ABHD16A, PPP1R14B, NEDD9, HOXB3, AC103740.2,
ENSG00000251003, BRK1, TRIM38, TTC1, VAMP4, RPL7, SNAPC4, ENSG00000124593, AHCYL1, ENSG00000254887, STX3, MBP, AKAP10, F2, AC008147.1, PRKG1-AS1, PGK1, PBK, FAM174A-DT, AZI2, ENSG00000220347, RXRB, ARMH4, ZNF606, PSMA7,
CD70, ATP6V1G2-DDX39B, AP003419.3, MCFD2, TYW3, ENSG00000278050, LOC102606466, UQCC6, PDLIM7, RAPH1, RTRAF, LINC01775, ACTB, RAP2B, ZKSCAN4, FOCAD-AS1, ZMYM1, HEXA, FKBP9, RCHY1, ZNF484, ROR1-AS1, KLHL18, AC103591.3, GSS,
AC020910.5, LIPT2, DNAJB9, ZNF8, PIK3IP1, ENSG00000263293, ENSG00000269019, COMTD1, SHLD1, BNIP3, MICAL2, DUS3L, GTF3A, CD34, PSRC1, PLEKHM3, RFC3, SMYD2, FBXL12, WARS2-AS1, RBL2, CSF1, NEK4, DPYSL2, EIF2D,
DYNLRB1, AC242426.3, TRAPPC6A, FRG1, PEDS1, ENSG00000229666, SHANK2, ENSG00000217643, ENSG00000231170, NUDT9, TBL1XR1, STAG3L4, VRTN, ZSCAN9, PITPNC1, NT5C2, RABIF, PDCD1LG2, SLC44A1, TSKU-AS1, PLOD2, RPS11, ATP5F1E, ENO1, GORAB,
ENSG00000181222, DLG5, HEG1, AC079305.1, DNAJA2, PPFIA1, LINC01363, SEPTIN7P13, SLAIN2, MED30, ENSG00000264187, CITED2, TIMM10B, BET1L, LOC124904048, AC009133.4, ENSG00000231881, CPAP, LOC124904686, TCF12, SLC1A5, JKAMP, CSGALNACT1, SLC20A1, VPS25,
YARS1, KBTBD2, SNORA48, AC092807.3, TAF1A-AS1, EPN2, GABARAP, ITK, GANAB, USP54, RELA, MPHOSPH9, RAB8A, ZNF623, SSH2, PMAIP1, ENSG00000224157, CCDC190, RFC2, ENSG00000248092, LAS1L, GCDH, TIMELESS, WDR87, TASOR,
SATB1, NCBP2AS2, SLC25A45, SEMA3A, ATP5MC1, LINC01128, TMEM154, LINC01619, MED31, ENSG00000255568, RPS23, COQ8A, CDC73, H3-3B, ENSG00000256591, RPS3, NSMCE1-DT, ERCC5, FAM186A, RAF1, PROX1, EXT1, LINC01132, APBB1IP, C11orf65,
LINC00665, APOLD1, HIF1A, NAMPT-AS1, KRABD2, UBAP2, COL7A1, SRFBP1, AC079336.1, BICRAL, MIR5197, INHBA, RDUR, CDK5RAP1, NKAP, ENSG00000283590, FN1, NMNAT2, BEST3, ATAD5, UBR4, AL603840.1, SYCE2, ZNF490, AP001267.4,
ENSG00000120341, SNORC, E2F3, ZFPL1, AP4M1, RNU5E-1, CYBA, PCGF2, ARL6IP4, LINC00466, RPL39L, LRP11-AS1, INSIG1, SYNRG, TRMT1, FGF1, RAB4A, GPR137, TSSK3, AC084346.1, Z93930.2, AF124730.1, STK36, PLXNB2, ATF6-DT,
ERMARD, PTPN23, CDKL3, PTMS, ZC3H7A, ATP1A1-AS1, LRRC20, METTL17, EIF4G2, PRDX3, CLIP4, CSRP1-AS1, SNAP47, TMEM259, FAM43A, TSGA10, KDM1A, TOX4, SDCCAG8, TMEM87A, S100A3, TRIM46, AC108751.4, ZNF580, AC116025.2,
LNPK, RNU4-1, RGL2, SUPT16H, LINC01780, CHRM3-AS2, ARL2-SNX15, TXNDC12, OPLAH, GEMIN6, GOSR1, ENSA, RPS24, LINC01767, COX20, DST, POLR2J4, CRYL1, SAAL1, LINC01291, CPSF7, SNX10-AS1, TMEM167B, CERS2, ENSG00000262879,
H2AC6, ATP6V0D1-DT, ENSG00000253257, RGS9, CD46, TUBA1B, THTPA, GPR17, DHX40, MRPS25, ENSG00000196295, MHENCR, ZMYND8, GYS1, C9orf43, LIMD1, ENSG00000224063, COMT, DDIT4, PTPRA, ENSG00000259003, PEX1, PTPRK, KLF4, ZBTB41,
TPP1, COQ8B, ENSG00000242073, KIF15, PPOX, PDK2, USP3, RNVU1-2A, RNF207, ZKSCAN8, ENSG00000273331, ENSG00000262001, CELF1, ITGB4, ETV6, ZBTB9, CLIP1, TYMS, ENSG00000254010, SAFB, SSR3, GMEB2, LOC105372988, ANKRD1, RNF10,
PGCKA1, TXNIP, MRPS27, GORAB-AS1, PARL, GCN1, CEP83, ENSG00000226200, NCBP3, LOC100505942, TEFM, BTN3A3, SUGT1-DT, CLPX, ATP5PB, AC128709.1, COG8, LINC01776, GOLPH3, MINCR, BBS10, ENSG00000177738, LOC105370777, LOC105372295, NOL11,
LOC105371956, MCCC2, RRS1, ATF5, CNEP1R1, COMMD5, SERPINB1, PRDX6, ICE1, HTRA1, SPAG4, COX6A1, WWTR1, PXDN, RTF2, JMJD4, PNPLA7, AC093503.1, L2HGDH, HGH1, LIMS1, DPYSL3, CCNA2, RRM2, TCERG1
